# positive regulation of matrix metallopeptidase secretion

Organism: Rattus norvegicus
Source: Gene Ontology annotations
Aspect: biological process
Evidence codes: IMP mutant phenotype; ISO sequence orthology

Any process that activates or increases the frequency, rate or extent of matrix metallopeptidase secretion.

Genes annotated directly (4):
- Bsg (basigin): involved in, ISO
- Ptger4 (prostaglandin E receptor 4): involved in, IMP PMID:8679543
- Tlr2 (toll-like receptor 2): involved in, ISO
- Tlr4 (toll-like receptor 4): involved in, ISO

Identifier: GO:1904466
Synonyms: positive regulation of MMP secretion; up regulation of matrix metallopeptidase secretion; up regulation of MMP secretion; up-regulation of matrix metallopeptidase secretion; up-regulation of MMP secretion; upregulation of matrix metallopeptidase secretion
Parent terms: is a positive regulation of protein secretion; is a regulation of matrix metallopeptidase secretion
Regulates: positively regulates matrix metallopeptidase secretion
